microRNA set: regulation of natural killer cell proliferation (GO:0032817)
Species: Homo sapiens
Database: miEAA, GO Annotations indirect mature

microRNAs (8):
hsa-miR-624-3p hsa-miR-181a-5p hsa-miR-7856-5p hsa-miR-208b-3p hsa-miR-208a-3p hsa-miR-1-3p hsa-miR-499a-5p hsa-miR-3658
